# plasma membrane bounded cell projection

Organism: Macaca mulatta
Source: Gene Ontology annotations
Aspect: cellular component
Further genes annotated only to more specific terms: 1864
Evidence codes: IEA electronic annotation

A prolongation or process extending from a cell and that is bounded by plasma membrane, e.g. a cilium, lamellipodium, or axon.

Genes annotated directly: located in, IEA (26):
ACTN1, ANKS4B, APC, APC2, ATXN10, HDAC6, IFT46, INPP5E, INPP5J, IQGAP1, IQGAP2, IQGAP3, LOC114675467, MYO1A, MYO1C, PDPK1, PLCG1, PLXND1, PPP1R9A, PPP1R9B, SPEF1, SPTB, SPTBN5, STX3, USH1G,
VAMP7

Identifier: GO:0120025
Parent terms: is a cell projection
Child terms with annotated genes: ruffle (155); uropod (14); cilium (748); lamellipodium (167); pseudopodium (16); cell projection membrane (276); bleb (4); muscle cell projection (1); neuron projection (953); microspike (2); macropinocytic cup (1); glial cell projection (13); podocyte foot (1); actin-based cell projection (201)
